Organism: Saccharomyces cerevisiae S288C
Source: Saccharomyces Genome Database phenotype annotations

Genes whose perturbation gives this phenotype (1):
- CKA2 (casein kinase 2 catalytic subunit CKA2): null, homozygous diploid, gallium trichloride (5.0mM) PMID:37193668

Phenotype: metal resistance: increased (gallium(3+))
Parent terms: is a metal resistance: increased
